Organism: Homo sapiens
Source: Enrichr library Disease Signatures from GEO down 2014
Set type: genes differentially expressed in disease samples or models against controls
Resource: http://www.ncbi.nlm.nih.gov/geo/

Genes (300):
LBP, TTN, NCLN, LRP5L, MSH4, B4GALT1, ZNF438, IL4, OR2F2, H4C8, STARD7, CDC25C, ADGRF1, TRBV10-2, CYRIB, GLRA1, KRT85, FAM120C, H2BC4, RAB17, CLDN14, MMP26, ALDOB, KIF25-AS1, SSX1,
KERA, CYP1A1, ATP2C2, KITLG, ATF7, MTRF1, CSF2, TUBB7P, SLC26A3, C7orf33, GRK1, DBH, SLC38A12, DUSP13B, ZDHHC17, IL17A, CDC42EP2, CYP2W1, PPP2R2D, ADAM3A, HTN3, HLA-DOA, URB2, ADAMTS6, IL5RA,
NMRK2, RCVRN, CFTR, MTMR7, CDHR2, G6PC1, GINS2, ADAMTS20, GPR157, COL1A1, STRADA, GNAT2, CCL18, AKAP9, CERNA1, CALCB, ATP6V0A2, PLCH1, NPR3, MSH5, WT1, SPC25, POU2AF1, HPGD, IL36RN,
EPHA3, MOCS3, HELLS, NOP14, KIR2DS4, SLC6A2, TIAL1, KRT33B, F2RL2, TMX4, ABCC9, CDK6, KCNQ4, RIMS2, PCDH11Y, GCNT1, NCR2, BRD8, ZNF257, BLK, PPARA, ANXA10, HOXA10, NCAPG, GAB3,
AURKA, SLC38A4, SGCD, SH2D3A, SLC45A2, CYLC1, SIRT5, SLC25A17, FCAR, PROCA1, PTENP1, SNRPC, CHP2, DBF4, MUC7, H2BC3, NXPH3, PLA2G1B, MEP1A, RUNX2, AVIL, OR2F1, DSG1, ZNF355P, FRMD8,
SLC12A1, CD7, ZNF710, GTF2IRD2, DCT, PKDREJ, BRCA1, TSHR, ADAM30, CELA1, SERPINA7, RCN3, SMAD5-AS1, IL1RN, DOHH, BCL2L11, MGAT5, GHSR, ZBED2, RASGRP2, SCGB2A2, INHBE, PLK4, LRRC61, MED27,
CLEC4M, TACSTD2, CEP152, C6orf47, VENTXP1, ERAP1, RAB27B, BCAS3, EMX1, TCP11, PRIM2, SLC67A2, PAX8, TAF5L, PPP3CC, MACROH2A2, SYCP1, PSG1, PDE3A, NUP160, LOC441528, ASPHD1, ITGA1, RPL10L, PRSS8,
LOC389906, SCN5A, NAG18, CDH17, CCL17, IGKV1OR2-108, KRT24, CENPF, TBCCD1, AKT3, FGG, CHMP6, AKR1C4, ARF1P1, MMP13, VHL, ZNRF4, ELF5, ANKRD7, STK4, LAMA4, SOX3, CD28, NEB, OPN5,
PIGC, ZCWPW1, KIAA1654, LY6G6D, PDCD11, TTPA, PPEF2, MMP1, SFTPB, OSBPL3, ACOXL, VDR, IFNA8, MICOS10P1, SLC36A1, TACC3, IGHM, PRR4, TNNI2, HGD, CD1C, EXOSC1, POP1, IGKC, CHEK1,
ZNF384, SLC12A4, POLR1C, GPHB5, USP6NL, PAPOLB, CRHR2, OPRM1, GUCY1B2, CST2, OR12D2, FSHR, ALAS2, EVI5, CBX8, PATJ, KRT7, CALCA, MYCN, ZNF343, CRYBG2, TTLL5, NR5A2, CHRNB3, ERG28,
MBNL3, GAS2, ZNF212, NF2, TRGV5, TEX13A, ANKRD36BP2, TCP11L1, BTC, GSC2, CABP5, RINT1, RREB1, NUDT13, ZNF780B, TFAP2A, RAD51, PI3, CLEC2D, HSD3B2, CYP2E1, NCR1, CRP, TRIM31, AGTR1,
GATA1, ZNF157, GCN1, NHERF4, GPX5, SHOX2, TMSB4Y, OR1F1, KLHL11, PKD2L2, IKZF3, SLC13A1, PADI4, RAG1, SPTA1, SRPX2, DNAJA4, UTF1, SIX2, GYPA, DES, SH2D1A, KRT35, GNG7, AANAT

Set: Down Syndrome GSE5390
Study: GSE5390
